# PMC5821264 F2

Organism: Homo sapiens
Source: Enrichr library PFOCR Pathways 2023
Set type: genes read from a pathway figure of a published paper
Resource: https://pfocr.wikipathways.org/

Genes (9):
- TSC2 (TSC complex subunit 2)
- BRAF (B-Raf proto-oncogene, serine/threonine kinase)
- RHEB (Ras homolog, mTORC1 binding)
- ELK1 (ETS transcription factor ELK1)
- DUSP1 (dual specificity phosphatase 1)
- TH (tyrosine hydroxylase)
- TSC1 (TSC complex subunit 1)
- SRC (SRC proto-oncogene, non-receptor tyrosine kinase)
- SOD1 (superoxide dismutase 1)

Study: PMC5821264
